Organism: Drosophila melanogaster
Source: Gene Ontology annotations
Aspect: molecular function
Evidence codes: IBA biological aspect of ancestor; IDA direct assay; IEA electronic annotation; ISS sequence or structural similarity

Genes annotated directly (1):
- Gclc: enables, IDA PMID:11698394; IDA PMID:19036725; IEA; ISS; 1 more

GO term: glutamate-cysteine ligase activity
Catalysis of the reaction: L-cysteine + L-glutamate + ATP = L-gamma-glutamyl-L-cysteine + ADP + 2 H+ + phosphate.
Identifier: GO:0004357
Parent terms: is a acid-amino acid ligase activity
